# brenner

Organism: Homo sapiens
Source: Harmonizome dataset GeneRIF Biological Term Annotations
Set type: biological term
Association: gene-biological term associations from literature-supported statements describing functions of genes
Measurement: association by literature curation

Genes (11):
AKR1C3, AR, CALB2, CDKN2A, GATA3, INHA, KRAS, NR5A1, PIK3CA, S100P, TP63
